# detection of cold stimulus involved in thermoception

Organism: Drosophila melanogaster
Source: Gene Ontology annotations
Aspect: biological process
Evidence codes: IMP mutant phenotype

The series of events in which a cold stimulus is received and converted into a molecular signal as part of thermoception.

Genes annotated directly (3):
- wwk (white walker): involved in, IMP PMID:36688373
- Ncc69 (sodium chloride cotransporter 69): involved in, IMP PMID:36688373
- subdued (subdued): involved in, IMP PMID:36688373

Identifier: GO:0120169
Synonyms: sensory detection of cold stimulus during thermoception; sensory transduction of cold stimulus during thermoception; thermoception, sensory detection of cold stimulus; thermoception, sensory transduction of cold stimulus
Parent terms: is a detection of temperature stimulus involved in thermoception; part of sensory perception of cold stimulus
